survivin complex
Mus musculus, Gene Ontology annotations

A protein complex that negatively regulates apoptotic processes. Complex contains a component which belongs to the family of baculoviral IAP (inhibitor of apoptosis) repeat-containing proteins.

Identifier: GO:1990713
Synonyms: Baculoviral IAP repeat-containing protein 5 complex
Parent terms: is a nuclear protein-containing complex
Aspect: cellular component
Evidence codes: IEA electronic annotation; ISO sequence orthology

Genes annotated directly (3):
- Birc5 (baculoviral IAP repeat-containing 5): part of, ISO
- Diablo (diablo, IAP-binding mitochondrial protein): part of, ISO
- Birc2 (baculoviral IAP repeat-containing 2): part of, IEA; ISO
